Structure: intersegmental artery
Species: Mus musculus
Database: Alliance of Genome Resources curated wild-type expression
Identifier: EMAPA:17616
Parent terms: is a artery
Child terms with annotated genes: principal artery to forelimb (1); principal artery to hindlimb (1)
Aspect: anatomical structure

Genes expressed here (6):
- Ets1 (Ets proto-oncogene 1, transcription factor): (TS22, RNA in situ) PMID:9130605
- Gja5 (gap junction protein, alpha 5): (TS17, RNA in situ) PMID:9285645; (TS15, RNA in situ) PMID:9285645
- Kdr (kinase insert domain protein receptor): (TS20, RNA in situ) PMID:7647376; (TS23, RNA in situ) PMID:7647376; 1 more
- Notch1 (notch 1): (TS20, RNA in situ) PMID:1426644
- Tek (TEK receptor tyrosine kinase): (TS20, RNA in situ) PMID:7647376; (TS23, RNA in situ) PMID:7647376; 1 more
- Tie1 (tyrosine kinase with immunoglobulin-like and EGF-like domains 1): (TS22, RNA in situ) PMID:7647376; (TS20, RNA in situ) PMID:7647376; 1 more

Further genes annotated to more specific terms (1):
Dll4
